Regulator: NIFK (nucleolar protein interacting with the FHA domain of MKI67)
Species: Homo sapiens
Database: RegNetwork

Targets (2):
MKI67, NIFK
